# Multicystic Dysplastic Kidney

Organism: Homo sapiens
Source: Enrichr library DisGeNET
Set type: genes associated with a disease
Resource: https://www.disgenet.org

Genes (80):
ACTG2 ARL6 B9D1 B9D2 BBIP1 BBS1 BBS10 BBS12 BBS2 BBS4 BBS5 BBS7 BBS9 BCL2 CC2D2A CEP290 CFAP418 CHRM3 CPT2 CSPP1 FRAS1 FREM2 GPC3 GPC4 GRIP1
HDAC8 HNF1B HNF4A IFT172 IFT27 KAT6B KMT2A LHX1 LMOD1 LZTFL1 MBTPS2 MKKS MKS1 MYH11 MYLK NIPBL NPHP1 NPHP3 OFD1 PAX2 PEX1 PEX10 PEX11B PEX12 PEX13
PEX14 PEX16 PEX19 PEX2 PEX26 PEX3 PEX5 PEX6 PIGN PORCN RAD21 REN RPGRIP1 RPGRIP1L SDCCAG8 SETD5 SMC1A SMC3 TAFAZZIN TBX18 TCTN2 TMEM107 TMEM216 TMEM231 TMEM67
TRIM32 TTC8 VHL WDPCP WNT3
